# PMC12621718-media-1.pdf-11-MEIS2_MEIS2

Organism: Homo sapiens
Source: Harmonizome dataset Rummagene Transcription Factor Associations 2026
Set type: transcription factor
Association: gene-transcription factor associations from automated text-mining of biomedical literature
Measurement: association by text-mining

Genes (13):
DKK1, FABP7, IGDCC4, LEMD1, MAB21L1, MMP16, MSLN, NCCRP1, PLA2G5, TCEAL5, TCEAL7, TFAP2B, XPNPEP2

Study: PMC12621718
